Relations of Homo sapiens PADI1 in curated interaction databases, through Pathway Commons

PADI1 interacts with CHMP4C (BioGRID) [PMID 31586073]; DCAF4 (BioGRID) [PMID 30945288]; EWSR1 (BioGRID) [PMID 24999758]; KIF23 (BioGRID) [PMID 31586073]; LAMP1 (BioGRID) [PMID 29568061]; PADI3 (IntAct/BioGRID) [PMID 28514442, 33961781]; RHOA (BioGRID) [PMID 31871319]; RHOB (BioGRID) [PMID 31871319]; RHOC (BioGRID) [PMID 31871319]; RHOH (BioGRID) [PMID 31871319]; SQSTM1 (BioGRID) [PMID 29507222]; STAP2 (IntAct/BioGRID) [PMID 28514442, 33961781]; TP53 (IntAct/BioGRID) [PMID 25402006]; ZFP36L2 (BioGRID) [PMID 29449217].